# base-excision repair, AP site formation (GO:0006285)

Organism: Homo sapiens
Source: miEAA, GO Annotations indirect mature

microRNAs (31):
- hsa-miR-3671
- hsa-miR-215-5p
- hsa-miR-124-3p
- hsa-miR-1260b
- hsa-miR-29c-3p
- hsa-miR-125a-5p
- hsa-miR-192-5p
- hsa-miR-6824-5p
- hsa-miR-5092
- hsa-miR-16-5p
- hsa-miR-29a-3p
- hsa-miR-1252-3p
- hsa-miR-92a-3p
- hsa-miR-6835-3p
- hsa-miR-149-3p
- hsa-miR-29b-3p
- hsa-miR-4712-3p
- hsa-miR-493-5p
- hsa-miR-93-5p
- hsa-miR-4693-3p
- hsa-miR-4728-5p
- hsa-miR-6883-5p
- hsa-miR-6783-5p
- hsa-miR-3646
- hsa-miR-6825-5p
- hsa-miR-1178-5p
- hsa-miR-4422
- hsa-miR-26a-5p
- hsa-miR-125b-5p
- hsa-miR-6785-5p
- hsa-miR-615-3p
